gga-miR-6641-5p
Gallus gallus, miRDB v6.0

Method: targets predicted by MirTarget, scored from 50 to 100; a score above 80 is most likely real

Predicted targets, score 80 to 90 (148):
SPPL2C, HELZ2, GTDC1, NDUFS7, SPIN1L, TAOK1, HMGN4, DDIT4, CABLES2, STMN1, TMX4, PURG, CLMN, CPLX1, RPRD1A, LARP4, USP25, PRKAG2, MSGN1, ELL2, ACSBG1, NRK, JAZF1, MACO1, FUT9,
FEZF2, KPNA3, HERC3, C14orf180, OTUD7A, B3GALT6, SCN8A, PNN, XKR4, IKBIP, RBM25, MYPN, PEAK1, PARP8, COL9A2, PLCXD2, ZC3H12A, G3BP2, DNAL4, TOM1, UBIAD1, NR4A2, COQ2, ACBD5, NPR1,
LPP, ZNF488, NIPA1, FGF7, RIMKLB, CMC1, FAM32A, RASGEF1A, TSPAN13, CEP55, COL15A1, POLR3H, LOC417386, C4BPS, KCNJ2, GDPD5, NRAS, LPIN2, ROBO2, ZNF148, NKD1, DUSP16, JUN, CLK2, MUL1L,
LANCL3, ARID4A, WDFY3, MNR2, RDX, SPATA5, SESTD1, SIPA1L2, INTS4, EPHB2, GNLY, WDR89, SYT14, KAT2B, ANXA11, SCAI, HERPUD2, ANGPTL2, CELF4, INCENP, RAB33B, TUBB4B, MESP2, ECD, ATG13,
KLC1, C2CD2, EDARADD, RNF10, G6PC, ENTPD4, BMPR2, TNPO1, PPIP5K2, TOLLIP, RNF130, ELL, BIVM, KIAA1671, IQCE, CLOCK, GLE1, LOC107051857, ARL5A, TMED7, MATN3, CPAMD8, TRAF3, DIPK2B, NRAP,
APLF, TATDN1, ADIPOQ, LTBP1, TREMB1, EIF2D, CASC3, ANKS3, CPSF6, CALHM4, TLE1, PHF20L1, PA2G4, CHMP3, ORC3, NRP1, SLC25A4, FBXL7, KPNA5, DTNA, IGFBP1, GRIA3, RBM12

Predicted targets, score 90 to 100 (58):
AK4, GLRB, MIER3, OFD1, CITED4, DLC1, SLCO5A1, SUZ12, PIGK, SESN3, ESCO2, MSMB, SDF2, PSD2, KCNA2, TSC22D2, EMILIN3, GINS3, DUOX1, PRICKLE1, LATS2, GLCE, IL1RAPL1, AGFG1, PHF14,
RPL15, STK17B, MEGF9, AKAP6, DNAJC6, TNRC6C, NFX1, NUP54, TCF7L2, COBLL1, MEF2A, GLB1, JMJD4, DENND5A, CREBRF, ATP9B, CABIN1, NBEA, ICK, BTG2, ZRANB3, AKTIP, LPCAT2, KHDRBS2, TCF12,
C1QTNF2, MLANA, PLXNC1, CRISPLD1, ADAM17, SH3BP4, ZBTB21, ANLN

Transcript models since retired from RefSeq, score 80 or more (134):
- XM_015284937
- XM_015301618
- XM_015278742
- XM_015279585
- XM_015289393
- XM_015277523
- XM_015298603
- XM_015301620
- XM_015276846
- XM_015292214
- XM_015283857
- XM_015298556
- XM_015284942
- XM_015279004
- XM_015288554
- XM_004942406
- XM_015298548
- XM_015289564
- XM_015291550
- XM_015279844
- XM_004940502
- XM_015278767
- XM_015284394
- XM_015288442
- XM_015299362
- XM_015298560
- XM_015298535
- XM_015284940
- XM_015289957
- XM_015289732
- XM_001232100
- XM_015289735
- XM_015276131
- XM_015291438
- XM_015279848
- XM_015284398
- XM_004940505
- XM_015284939
- XM_004940510
- XM_015282482
- XM_015298528
- XM_004935338
- XM_015283860
- XM_015291599
- XM_015277530
- XM_004943933
- XM_015292784
- XM_004937931
- XM_015298618
- XM_420564
- XM_015279847
- XM_015292212
- XM_004940506
- XM_015276134
- XM_015293519
- XM_015298628
- XM_015291440
- XM_015300056
- XM_004942407
- XM_015284396
- XM_015284397
- XM_004942018
- XM_015287818
- XM_015292210
- XM_015298564
- XM_004941209
- XM_015278735
- XM_015300449
- XM_421853
- XM_015276129
- XM_015298532
- XM_015298573
- XM_015278739
- XM_015285551
- XM_015289185
- XM_015281364
- XM_015298594
- XM_004942814
- XM_015289192
- XM_015281004
- XM_015283854
- XM_015285550
- XM_421849
- XM_015278740
- XM_004941125
- XM_015289967
- XM_015288548
- XM_015275682
- XM_015287823
- XM_015292359
- XM_015282623
- XM_015284941
- XM_015279003
- XM_004942402
- XM_004934602
- XM_015291439
- XM_015301124
- XM_004940501
- XM_015282481
- XM_015276132
- XM_015278736
- XM_015283859
- XM_015279846
- XM_015277581
- XM_015292209
- XM_015281680
- XM_015292358
- XM_015289733
- XM_015288556
- XM_015298613
- XM_015291436
- XM_414420
- XM_004940500
- XM_015285434
- XM_015289731
- XM_015278738
- XM_015276130
- XM_015285245
- XM_015289199
- XM_015289190
- XM_015300792
- XM_015284938
- XM_015288555
- XM_004941203
- XM_015286220
- XM_015293518
- NM_001012921
- XM_015291435
- XM_004942813
- XM_015298609
- XM_004942404
- XM_015279424
- XM_015287498
- XM_015291402
